# glutamatergic neuron

Organism: Danio rerio
Source: Alliance of Genome Resources curated wild-type expression
Aspect: zebrafish anatomy

Genes expressed here (7):
- lmx1bb (LIM homeobox transcription factor 1, beta b): (Pharyngula:Prim-15, RNA in situ) PMID:27553035
- slc17a7a (solute carrier family 17 member 7a): (Hatching:Long-pec, RNA in situ) PMID:36534563
- slc17a6b (solute carrier family 17 member 6b): (Pharyngula:Prim-25, RNA in situ) PMID:27553035; (Pharyngula:Prim-15, RNA in situ) PMID:27553035; 4 more
- inab (internexin neuronal intermediate filament protein, alpha b): (Pharyngula:Prim-5, RNA in situ) PMID:24533123
- atoh1b (atonal bHLH transcription factor 1b): (Pharyngula:Prim-5, RNA in situ) PMID:25294126
- nptx2a (neuronal pentraxin 2a): (Adult, RNA in situ) PMID:25466900
- slc17a6a (solute carrier family 17 member 6a): (Adult, RNA in situ) PMID:25466900; (Pharyngula:Prim-15, RNA in situ) PMID:27553035; 6 more

Identifier: ZFA:0009290
Synonyms: glutamatergic neurons
Parent terms: is a neuron
